# GOBP_IMMATURE_B_CELL_DIFFERENTIATION

Organism: Homo sapiens
Source: MSigDB 2026.2.Hs, GO biological process

immature B cell differentiation

Members (14):
- LRRC8A (leucine rich repeat containing 8 VRAC subunit A)
- SPIB (Spi-B transcription factor)
- TRAF3IP2 (TRAF3 interacting protein 2)
- IGHM (immunoglobulin heavy constant mu)
- LAPTM5 (lysosomal protein transmembrane 5)
- CFB (complement factor B)
- FNIP1 (folliculin interacting protein 1)
- ATM (ATM serine/threonine kinase)
- KIT (KIT proto-oncogene, receptor tyrosine kinase)
- SYVN1 (synoviolin 1)
- IRF2BP2 (interferon regulatory factor 2 binding protein 2)
- SPI1 (Spi-1 proto-oncogene)
- RAG2 (recombination activating 2)
- RAG1 (recombination activating 1)

Exact source: GO:0002327
